Organism: Homo sapiens
Source: Alliance of Genome Resources disease annotations
Evidence codes: IDA direct assay; IEA electronic annotation

Associated genes (2):
- BMP4 (bone morphogenetic protein 4): implicated, IDA PMID:16447218
- MMP3 (matrix metallopeptidase 3): marker via orthology, IEA based on Mmp3 (Rno)

Further genes annotated to more specific terms (252):
ABCC9, ACAN, ACP5, ACVR2A, ADAMTSL2, AFF3, AGPS, ALPG, ALPI, ALPL, ALPP, ANO5, ARSL, ATF2, B3GALT6, B3GAT3, BAX, BCL2, BGN, BMP1, BMPR1B, BNIP1, BPNT2, CANT1, CBFB,
CCDC134, CCN2, CCN6, CDKN1C, CEBPB, CEP120, CFAP410, CHST11, CHST3, COG4, COL10A1, COL11A1, COL11A2, COL1A1, COL1A2, COL2A1, COL9A1, COL9A2, COL9A3, COMP, CREB3L1, CRTAP, CTSK, CYP26B1, DDR2,
DDRGK1, DONSON, DYM, DYNC2H1, DYNC2I1, DYNC2I2, DYNC2LI1, DYNLT2B, EBP, EFL1, EIF2AK3, EIF6, ERI1, EVC, EVC2, EXOC6B, EXT1, EXT2, EXTL1, EXTL3, FAM111A, FAR1, FAS, FBN1, FGF4,
FGFR1, FGFR3, FIG4, FKBP10, FLNA, FLNB, FN1, FZD2, GATA3, GDF5, GNA11, GNA12, GNA13, GNA14, GNA15, GNAI1, GNAI2, GNAI3, GNAL, GNAO1, GNAQ, GNAS, GNAT1, GNAT2, GNAT3,
GNAZ, GNPAT, GOLGB1, GPC6, GPX4, HAPLN1, HDAC6, HHAT, HSPG2, IFITM5, IFT140, IFT172, IFT43, IFT52, IFT80, IFT81, IGF1, IGFBP3, IHH, INPPL1, INTU, KCNJ8, KDELR2, KIAA0586, KIAA0753,
KIF22, KIF7, LBR, LIFR, LMBR1, LONP1, LRP5, LRRK1, LTBP3, LTBP4, MAP3K7, MAPK1, MATN3, MBTPS1, MBTPS2, MESD, MIMS1, MIR140, MITF, MMP13, MMP9, MSMO1, MSX2, MTAP, MYMK,
MYMX, NANS, NEK1, NKX3-2, NMNAT1, NPPC, NPR2, NSDHL, P3H1, P4HB, PAM16, PAPSS2, PCNT, PCYT1A, PDE4D, PES1, PEX5, PEX7, PHLDB1, PISD, PLCB3, PLOD2, POP1, PPIB, PRKAR1A,
PRKG2, PTH1R, PTHLH, PTPN11, RAB10, RAB12, RAB13, RAB33B, RAB3A, RAB3B, RAB3C, RAB3D, RAB8A, RAB8B, RBM10, RMP64, RMRP, RNF146, RNU4ATAC, RPL10, RPL10L, RPL13, RPL3, RUNX2, RYR1,
SBDS, SEC24D, SERPINF1, SERPINH1, SERPINI2, SFRP4, SGMS2, SH3BP2, SH3PXD2B, SHOX, SHOX2, SIK3, SLC10A7, SLC13A1, SLC26A2, SLC35B2, SLC35D1, SLC39A13, SMAD4, SMARCAD1, SMARCAL1, SMPD3, SOX11, SOX9, SP7,
SPARC, SPRED2, SRP54, SUCO, TAPT1, TBCE, TBXAS1, TENT5A, TFRC, TGDS, TGFB1, TGFB2, TGFBR1, TMEM38B, TONSL, TRAPPC2, TRIP11, TRPS1, TRPV4, TTC21B, TYROBP, UFSP2, WDR19, WDR35, WNT1,
WNT7A, XYLT1

Disease: cartilage disease
A connective tissue disease that is located in cartilage.
Identifier: DOID:1222
Synonyms: cartilage diseases; cartilage disorder; chondropathy
Parent terms: is a musculoskeletal system disease; is a connective tissue disease
Child terms with annotated genes: autosomal recessive cutis laxa type IC (1); Tietze's syndrome (1); osteochondrodysplasia (251)
